# tRNA 4-demethylwyosine alpha-amino-alpha-carboxypropyltransferase activity

Organism: Danio rerio
Source: Gene Ontology annotations
Aspect: molecular function
Evidence codes: IEA electronic annotation; ISS sequence or structural similarity

Catalysis of the reaction: S-adenosyl-L-methionine + 4-demethylwyosine37 in tRNAPhe = 5'-S-methyl-5'-thioadenosine + H+ + 7-[(3S)-3-amino-3-carboxypropyl]-4-demethylwyosine37 in tRNAPhe.

Genes annotated directly (1):
- tyw2 (tRNA wybutosine-synthesizing protein 2): enables, IEA; ISS

Identifier: GO:0102522
Parent terms: is a transferase activity, transferring alkyl or aryl (other than methyl) groups; is a catalytic activity, acting on a tRNA
